Structure: larval metathoracic neuromere
Species: Drosophila melanogaster
Database: Alliance of Genome Resources curated wild-type expression
Description: Any larval neuromere (FBbt:00001912) that is part of some metathoracic segment (FBbt:00000019).
Identifier: FBbt:00111032
Synonyms: larval thoracic ganglion 3
Parent terms: is a metathoracic neuromere; is a larval thoracic neuromere; part of larval metathoracic segment
Child terms with annotated genes: larval metathoracic A-subperineurial glial cell (1)

Genes expressed here (1):
- Ubx (Ultrabithorax): (third instar larval stage, immunohistochemistry) PMID:23536569

Further genes annotated to more specific terms (1):
gcm
